ocellus pigment biosynthetic process (GO:0008055)
Caenorhabditis elegans, WormEnrichr library Coexpression Predicted GO Biological Process 2018

Set type: genes predicted for the term from their co-expression with genes already linked to it

Genes (200):
abt-1, abt-5, abt-6, acdh-8, acl-13, alg-3, alg-4, anp-1, ant-1.3, ant-1.4, B0207.7, B0218.5, B0524.2, C02G6.2, C03C10.2, C05C12.1, C06A8.6, C08F8.6, C09D4.3, C10G11.8, C14A4.13, C14C10.1, C18H7.4, C25A8.5, C27A7.5,
C27D6.11, C27D8.1, C28A5.6, C28F5.4, C33F10.12, C34B2.3, C35E7.10, C49C8.1, C50F4.10, C55B7.10, C55C3.4, C56A3.8, C56G2.5, catp-4, cbs-2, cdc-25.4, clp-3, clp-6, cnnm-4, cnnm-5, cpb-1, cpb-2, cyc-2.2, cyn-2, cysl-4,
D2024.1, D2045.5, dhhc-12, dot-1.3, ect-2, elo-7, elo-8, F21F3.2, F22B3.8, F23C8.7, F23C8.8, F25F2.1, F26A1.3, F26A1.4, F26E4.5, F32B4.2, F33D11.7, F35C11.3, F36H12.9, F37A4.5, F38E1.3, F41G3.5, F53C3.1, F56F4.3, F57B9.8,
F59A3.8, F59A6.4, fer-1, fis-1, fog-3, frk-1, gcy-2, glna-3, glo-4, gskl-2, gsp-3, gsp-4, H05L14.1, hcp-2, hecw-1, his-70, hsp-4, immt-2, K06H7.8, K07A3.3, K09B11.5, K09E4.1, K11C4.1, kin-21, kin-24,
kin-26, kin-35, kin-5, kmo-2, M05D6.1, M7.7, marc-1, marc-2, mib-1, mps-3, msp-38, msp-77, nape-2, ncr-2, nkb-2, pck-3, R05H5.4, R10D12.10, R11E3.1, R13H9.6, rnh-1.1, rpn-6.2, scrm-5, scrm-6, scrm-7,
scrm-8, snf-10, snf-2, snf-5, snf-7, snf-9, spe-10, spe-12, spe-15, spe-17, spe-19, spe-21, spe-4, spe-41, spe-5, spe-55, spe-6, spe-8, sulp-6, T05A7.6, T05C12.1, T05F1.8, T06C10.3, T09B4.7, T11F8.4,
T15B12.2, T19D12.5, T21G5.1, T25B9.4, T25B9.5, tag-191, tag-314, tag-344, tat-3, ttbk-2.1, ttbk-2.2, ttbk-8.1, ttbk-8.2, twk-37, uggt-2, W01B6.5, W02B12.12, W03A5.1, W03G9.5, W06F12.3, wht-4, wht-5, wht-6, wht-8, Y106G6D.4,
Y106G6E.1, Y116A8C.24, Y38H8A.4, Y39G8C.2, Y43C5B.2, Y47G6A.13, Y52D5A.2, Y65B4A.9, Y69E1A.3, Y69F12A.1, Y71F9AL.2, Y71G12B.27, Y92H12A.2, ZC581.2, ZC581.7, ZK1251.3, ZK354.2, ZK354.6, ZK507.1, ZK507.3, ZK596.2, ZK622.1, ZK666.8, ZK945.8, ZK970.8
